Gene list: MP:0008428 abnormal spatial working memory
Species: Mus musculus
Database: Enrichr library MGI Mammalian Phenotype 2017
Set type: genes associated with a phenotype

Genes (54):
- Apoe (apolipoprotein E)
- Lzts1 (leucine zipper, putative tumor suppressor 1)
- Lrrtm1 (leucine rich repeat transmembrane neuronal 1)
- Srgap3 (SLIT-ROBO Rho GTPase activating protein 3)
- Dlg4 (discs large MAGUK scaffold protein 4)
- Tanc1 (tetratricopeptide repeat, ankyrin repeat and coiled-coil containing 1)
- Foxb1 (forkhead box B1)
- Arl6ip5 (ADP-ribosylation factor-like 6 interacting protein 5)
- Stx1a (syntaxin 1A (brain))
- Itm2b (integral membrane protein 2B)
- Bace1 (beta-site APP cleaving enzyme 1)
- Pde4b (phosphodiesterase 4B, cAMP specific)
- Nrdc (nardilysin convertase)
- Map2k7 (mitogen-activated protein kinase kinase 7)
- Tbx1 (T-box 1)
- Ntrk2 (neurotrophic tyrosine kinase, receptor, type 2)
- Slc6a1 (solute carrier family 6 (neurotransmitter transporter, GABA), member 1)
- Dcdc2a (doublecortin domain containing 2a)
- Dgcr8 (DGCR8, microprocessor complex subunit)
- Grin2a (glutamate receptor, ionotropic, NMDA2A (epsilon 1))
- L2hgdh (L-2-hydroxyglutarate dehydrogenase)
- Kcnh3 (potassium voltage-gated channel, subfamily H (eag-related), member 3)
- Nqo2 (N-ribosyldihydronicotinamide quinone reductase 2)
- C3 (complement component 3)
- Adra1d (adrenergic receptor, alpha 1d)
- Otc (ornithine transcarbamylase)
- Shank1 (SH3 and multiple ankyrin repeat domains 1)
- Tuba1a (tubulin, alpha 1A)
- Eif4h (eukaryotic translation initiation factor 4H)
- Sorcs3 (sortilin-related VPS10 domain containing receptor 3)
- Ids (iduronate 2-sulfatase)
- Adra2c (adrenergic receptor, alpha 2c)
- Gria4 (glutamate receptor, ionotropic, AMPA4 (alpha 4))
- Grm7 (glutamate receptor, metabotropic 7)
- Slc6a8 (solute carrier family 6 (neurotransmitter transporter, creatine), member 8)
- Dgkb (diacylglycerol kinase, beta)
- Brinp1 (bone morphogenic protein/retinoic acid inducible neural specific 1)
- Zic2 (zinc finger protein of the cerebellum 2)
- Ldlr (low density lipoprotein receptor)
- Mapt (microtubule-associated protein tau)
- Tmem108 (transmembrane protein 108)
- PCDHA
- Atxn1 (ataxin 1)
- Wwc1 (WW, C2 and coiled-coil domain containing 1)
- Comt (catechol-O-methyltransferase)
- Hfe (homeostatic iron regulator)
- Rps7 (ribosomal protein S7)
- Ywhaz (tyrosine 3-monooxygenase/tryptophan 5-monooxygenase activation protein, zeta polypeptide)
- Gdi1 (GDP dissociation inhibitor 1)
- Spred1 (sprouty protein with EVH-1 domain 1, related sequence)
- Hprt1 (hypoxanthine phosphoribosyltransferase 1)
- Chrna7 (cholinergic receptor, nicotinic, alpha polypeptide 7)
- Disc1 (disrupted in schizophrenia 1)
- Ptprz1 (protein tyrosine phosphatase receptor type Z, polypeptide 1)
